Relations of Homo sapiens RPL26 in curated interaction databases, through Pathway Commons

RPL26 interacts with AAR2 (BioGRID) [PMID 28515276]; AATF (BioGRID) [PMID 31363146]; ACTC1 (BioGRID) [PMID 30890647]; ADARB1 (BioGRID) [PMID 33961781]; AGO1 (IntAct) [PMID 17932509]; AGO2 (IntAct) [PMID 17932509]; ANLN (BioGRID) [PMID 31586073]; APLP2 (IntAct/BioGRID) [PMID 21988832]; ARIH2 (BioGRID) [PMID 31253590]; ARRB2 (IntAct/BioGRID) [PMID 17620599]; ATP1B1 (BioGRID) [PMID 26344197]; ATP1B2 (BioGRID) [PMID 26344197]; ATP1B3 (BioGRID) [PMID 26344197]; AURKB (BioGRID) [PMID 31586073]; BAG1 (BioGRID) [PMID 34428256]; BAP1 (BioGRID) [PMID 35446349]; BCAR1 (IntAct/BioGRID) [PMID 28007913, 33001583]; BMI1 (BioGRID) [PMID 34316702]; BMP4 (BioGRID) [PMID 27684187]; BRIX1 (BioGRID) [PMID 26344197]; BTF3 (BioGRID) [PMID 33644029]; BTRC (BioGRID) [PMID 36199071]; CAND1 (IntAct/BioGRID) [PMID 21145461]; CBX5 (IntAct/BioGRID) [PMID 20562864]; CCDC137 (BioGRID) [PMID 33961781].
RPL26 interacts with CCDC140 (BioGRID) [PMID 33961781]; CCNF (BioGRID) [PMID 33729478, 36114006]; CDC14B (BioGRID) [PMID 27432908]; CDK2 (BioGRID) [PMID 21319273]; CEP76 (BioGRID) [PMID 23443559]; CHD3 (BioGRID) [PMID 28977666]; CHD4 (BioGRID) [PMID 28977666]; CHMP4B (BioGRID) [PMID 31586073]; CHMP4C (BioGRID) [PMID 31586073]; CIT (BioGRID) [PMID 31586073]; CMSS1 (BioGRID) [PMID 33961781]; CMTR1 (BioGRID) [PMID 30320910]; CNBP (IntAct/BioGRID) [PMID 17353931, 33961781]; COX15 (IntAct/BioGRID) [PMID 29128334]; CRBN (BioGRID) [PMID 26990986]; CTCF (BioGRID) [PMID 30459231, 33961781]; CUL3 (BioGRID) [PMID 35563538]; CUL4A (IntAct/BioGRID) [PMID 21145461]; DAP3 (BioGRID) [PMID 33961781]; DARS1 (BioGRID) [PMID 22863883]; DCAF4 (BioGRID) [PMID 37689310]; DDRGK1 (IntAct/BioGRID) [PMID 32807901, 37595036]; DDX21 (BioGRID) [PMID 33961781]; DDX27 (BioGRID) [PMID 33961781]; DDX31 (BioGRID) [PMID 33961781].
RPL26 interacts with DDX3X (IntAct) [PMID 22323517]; DDX56 (IntAct/BioGRID) [PMID 17353931]; DHX8 (BioGRID) [PMID 26186194]; DIMT1 (BioGRID) [PMID 27684187]; DKC1 (BioGRID) [PMID 33961781]; DNAJB7 (BioGRID) [PMID 33957083]; DOT1L (BioGRID) [PMID 35850772]; DPF2 (BioGRID) [PMID 28533407]; E4F1 (IntAct/BioGRID) [PMID 28514442, 33961781]; EBNA1BP2 (BioGRID) [PMID 33961781]; ECT2 (BioGRID) [PMID 31586073]; EEF1E1 (BioGRID) [PMID 22863883]; EFTUD2 (BioGRID) [PMID 28515276]; EIF1B (IntAct) [PMID 17353931]; EIF4A3 (BioGRID) [PMID 23084401]; EIF4ENIF1 (BioGRID) [PMID 34133714]; EZH2 (BioGRID) [PMID 36517590]; FANCD2 (BioGRID) [PMID 31180492]; FARS2 (BioGRID) [PMID 33961781]; FAU (IntAct) [PMID 25901680, 29143818]; FBL (IntAct/BioGRID) [PMID 29568061]; FBP1 (BioGRID) [PMID 32041737]; FBXO7 (BioGRID) [PMID 27503909]; FGFBP1 (BioGRID) [PMID 33961781]; FN1 (BioGRID) [PMID 19738201].
RPL26 interacts with FOLR1 (BioGRID) [PMID 34185411]; FTSJ1 (IntAct) [PMID 17353931]; FZR1 (BioGRID) [PMID 33306668]; GADD45GIP1 (BioGRID) [PMID 33961781]; GLYR1 (BioGRID) [PMID 33961781]; GNL2 (BioGRID) [PMID 33961781]; GRB2 (IntAct) [PMID 12577067]; GRWD1 (BioGRID) [PMID 29991511]; GZF1 (BioGRID) [PMID 33961781]; H1-1 (BioGRID) [PMID 33961781]; H1-2 (BioGRID) [PMID 33961781]; H1-4 (BioGRID) [PMID 33961781]; H1-5 (BioGRID) [PMID 33961781]; H2AC4 (BioGRID) [PMID 33961781]; H2AC8 (BioGRID) [PMID 33961781]; H2AX (BioGRID) [PMID 33961781]; H3C1 (BioGRID) [PMID 26527279]; H3C10 (BioGRID) [PMID 26527279]; H3C11 (BioGRID) [PMID 26527279]; H3C12 (BioGRID) [PMID 26527279]; H3C2 (BioGRID) [PMID 26527279]; H3C3 (BioGRID) [PMID 26527279]; H3C4 (BioGRID) [PMID 26527279]; H3C6 (BioGRID) [PMID 26527279]; H3C7 (BioGRID) [PMID 26527279].
RPL26 interacts with H3C8 (BioGRID) [PMID 26527279]; H4C1 (BioGRID) [PMID 30804502]; H4C11 (BioGRID) [PMID 30804502]; H4C12 (BioGRID) [PMID 30804502]; H4C13 (BioGRID) [PMID 30804502]; H4C14 (BioGRID) [PMID 30804502]; H4C15 (BioGRID) [PMID 30804502]; H4C16 (BioGRID) [PMID 30804502]; H4C2 (BioGRID) [PMID 30804502]; H4C3 (BioGRID) [PMID 30804502]; H4C4 (BioGRID) [PMID 30804502]; H4C5 (BioGRID) [PMID 30804502]; H4C6 (BioGRID) [PMID 30804502]; H4C8 (BioGRID) [PMID 30804502]; H4C9 (BioGRID) [PMID 30804502]; HDAC6 (BioGRID) [PMID 35676659]; HEXIM1 (BioGRID) [PMID 29845934]; HMGB1 (IntAct/BioGRID) [PMID 29721183]; HNF4A (BIND) [PMID 14988562]; HNRNPA1 (BioGRID) [PMID 26186194]; HNRNPR (IntAct/BioGRID/HPRD) [PMID 16169070]; HNRNPU (IntAct) [PMID 26496610]; HP1BP3 (BioGRID) [PMID 33961781]; HSPA1A (BioGRID) [PMID 32687490]; HSPA1B (BioGRID) [PMID 32687490].
RPL26 interacts with HSPA7 (BioGRID) [PMID 32687490]; HSPA8 (BioGRID) [PMID 32687490]; ICAM1 (BioGRID) [PMID 23463506]; IGSF8 (BioGRID) [PMID 23463506]; IMP4 (BioGRID) [PMID 33961781]; ITFG1 (BioGRID) [PMID 25437307]; ITGA4 (BioGRID) [PMID 22623428]; JUN (IntAct) [PMID 25609649]; KCNK16 (IntAct/BioGRID) [PMID 30021884]; KIF14 (BioGRID) [PMID 31586073]; KIF20A (BioGRID) [PMID 31586073]; KIF23 (BioGRID) [PMID 31586073]; KLF12 (BioGRID) [PMID 35140242]; KLF16 (BioGRID) [PMID 35140242]; KLF4 (BioGRID) [PMID 35140242]; KRAS (BioGRID) [PMID 27684187]; KRI1 (BioGRID) [PMID 33961781]; KRR1 (BioGRID) [PMID 33961781]; LARP1 (BioGRID) [PMID 33961781]; LARP1B (BioGRID) [PMID 33961781]; LARP7 (BioGRID) [PMID 26725010, 29845934, 33961781]; LIN28A (IntAct/BioGRID) [PMID 33961781, 34816099]; LRRC59 (BioGRID) [PMID 32788342]; LRRK2 (IntAct) [PMID 31046837]; LUZP4 (BioGRID) [PMID 25662211].
RPL26 interacts with LYAR (IntAct) [PMID 17353931]; MACROH2A2 (BioGRID) [PMID 33961781]; MAD2L2 (BioGRID) [PMID 30154076]; MAGEB2 (IntAct/BioGRID) [PMID 17353931]; MAGOH (IntAct/BioGRID) [PMID 23084401]; MAPKAP1 (IntAct) [PMID 21376236]; MAPT (IntAct) [PMID 26269332]; MBD4 (BioGRID) [PMID 31476572]; MCM2 (BioGRID) [PMID 25963833]; MDM2 (BioGRID) [PMID 18951086, 20542919, 21988832, 23169665]; MEN1 (BioGRID) [PMID 35850772]; MEPCE (BioGRID) [PMID 29845934]; METTL14 (BioGRID) [PMID 36597993]; MICALL2 (BioGRID) [PMID 36307841]; MKRN1 (BioGRID) [PMID 31640799]; MKRN4P (BioGRID) [PMID 33961781]; MOV10 (BioGRID) [PMID 33961781]; MRPL1 (BioGRID) [PMID 33961781]; MRPL13 (BioGRID) [PMID 33961781]; MRPL15 (BioGRID) [PMID 33961781]; MRPL16 (BioGRID) [PMID 33961781]; MRPL2 (BioGRID) [PMID 33961781]; MRPL20 (BioGRID) [PMID 33961781]; MRPL22 (BioGRID) [PMID 33961781]; MRPL24 (BioGRID) [PMID 33961781].
RPL26 interacts with MRPL28 (BioGRID) [PMID 33961781]; MRPL30 (BioGRID) [PMID 33961781]; MRPL32 (BioGRID) [PMID 33961781]; MRPL45 (BioGRID) [PMID 33961781]; MRPL47 (BioGRID) [PMID 33961781]; MRPL49 (BioGRID) [PMID 33961781]; MRPL50 (BioGRID) [PMID 33961781]; MRPL51 (BioGRID) [PMID 33961781]; MRPL58 (BioGRID) [PMID 33961781]; MRPL9 (BioGRID) [PMID 33961781]; MRPS10 (BioGRID) [PMID 33961781]; MRPS11 (BioGRID) [PMID 33961781]; MRPS18C (BioGRID) [PMID 33961781]; MRPS2 (BioGRID) [PMID 33961781]; MRPS23 (BioGRID) [PMID 33961781]; MRPS30 (BioGRID) [PMID 33961781]; MRPS31 (BioGRID) [PMID 33961781]; MRPS33 (BioGRID) [PMID 33961781]; MRPS35 (BioGRID) [PMID 33961781]; MRPS5 (BioGRID) [PMID 33961781]; MRPS7 (BioGRID) [PMID 33961781]; MTERF3 (BioGRID) [PMID 33961781]; MTOR (IntAct/BioGRID) [PMID 21045808, 21376236]; MYBBP1A (BioGRID) [PMID 33961781]; MYC (BioGRID) [PMID 35013218, 36424410].
RPL26 interacts with MYCN (BioGRID) [PMID 35013218]; NAA10 (HPRD) [PMID 19480662]; NAA16 (HPRD) [PMID 19480662]; NAA30 (IntAct) [PMID 19398576]; NAA35 (IntAct) [PMID 19398576]; NAA38 (IntAct) [PMID 19398576]; NAA40 (BioGRID) [PMID 33916271]; NCAPD3 (IntAct) [PMID 29028794]; NEDD8 (IntAct) [PMID 18274552]; NFATC2IP (IntAct/BioGRID) [PMID 30021884]; NFX1 (BioGRID) [PMID 31059266]; NGB (BioGRID) [PMID 31405213]; NGRN (BioGRID) [PMID 33961781]; NLRP7 (BioGRID) [PMID 33838681]; NOP16 (BioGRID) [PMID 33961781]; NOP2 (BioGRID) [PMID 33961781]; NOP56 (BioGRID) [PMID 12777385]; NR2C2 (BioGRID) [PMID 30463901]; NSA2 (BioGRID) [PMID 33961781]; NSD2 (BioGRID) [PMID 33961781]; PA2G4 (IntAct) [PMID 32034140, 33479117]; PAFAH1B1 (BioGRID) [PMID 37689310]; PAN2 (BioGRID) [PMID 23398456]; PCBP1 (BioGRID) [PMID 27684187]; PCNA (IntAct) [PMID 26030842].
RPL26 interacts with PELP1 (BioGRID) [PMID 22190735]; PFDN6 (HPRD) [PMID 19480662]; PHB1 (BioGRID) [PMID 27025967]; PIH1D1 (BioGRID) [PMID 28515276]; PINX1 (IntAct) [PMID 17353931]; PLEKHA4 (BioGRID) [PMID 31091453]; POP1 (BioGRID) [PMID 33961781]; PPP1CC (BioGRID) [PMID 30344098]; PRC1 (BioGRID) [PMID 31586073]; PRDM15 (BioGRID) [PMID 33961781]; PRKAB2 (IntAct) [PMID 24625528]; PRKN (BioGRID) [PMID 32929329, 35256949]; PRKRA (BioGRID) [PMID 33961781]; PRMT1 (BioGRID) [PMID 34619150]; PRPF8 (BioGRID) [PMID 28515276]; PRR3 (BioGRID) [PMID 33961781]; PSTPIP1 (IntAct/BioGRID) [PMID 17353931]; PTCD1 (BioGRID) [PMID 33961781]; PTEN (BioGRID) [PMID 32249768]; PTPN6 (IntAct/BioGRID) [PMID 31980649]; PUM3 (BioGRID) [PMID 33961781]; PURB (BioGRID) [PMID 33961781]; PXN (BIND) [PMID 15163412]; RACK1 (IntAct) [PMID 21376236, 25901680, 29143818]; RBBP7 (BioGRID) [PMID 37689310].
RPL26 interacts with RBM19 (BioGRID) [PMID 33961781]; RBM28 (BioGRID) [PMID 33961781]; RBM4 (BioGRID) [PMID 33961781]; RCHY1 (BioGRID) [PMID 34091597]; RECQL4 (BioGRID) [PMID 29229926]; REST (BioGRID) [PMID 27976729]; RETREG1 (IntAct/DIP) [PMID 26040720]; REXO4 (BioGRID) [PMID 33961781]; RICTOR (IntAct/BioGRID) [PMID 21045808, 21376236]; RIOK1 (BioGRID) [PMID 21081503]; RNF113A (BioGRID) [PMID 35819319]; RNF2 (BioGRID) [PMID 24457600]; RNF31 (BioGRID) [PMID 27545878]; RPF1 (BioGRID) [PMID 33961781]; RPL10 (BioGRID) [PMID 26344197, 33961781]; RPL10A (IntAct) [PMID 25901680, 29143818]; RPL10L (IntAct) [PMID 25901680, 29143818, 33479117]; RPL11 (IntAct/BioGRID) [PMID 25901680, 29143818, 33479117, 33961781]; RPL13 (IntAct/BioGRID) [PMID 22863883, 25901680, 26344197, 29143818, 33479117, 33961781]; RPL13A (IntAct/BioGRID) [PMID 25901680, 29143818, 33479117, 33961781]; RPL14 (IntAct/BioGRID) [PMID 25901680, 26344197, 29143818, 33479117]; RPL15 (IntAct/BioGRID) [PMID 22863883, 25901680, 26344197, 29143818, 33479117, 33961781]; RPL17 (IntAct/BioGRID) [PMID 21376236, 22863883, 25901680, 26344197, 29143818, 33479117 and 1 more]; RPL18 (IntAct/BioGRID) [PMID 25901680, 26344197, 29143818, 33479117]; RPL18A (IntAct) [PMID 25901680, 29143818, 33479117].
RPL26 interacts with RPL19 (IntAct/BioGRID) [PMID 25901680, 26344197, 29143818, 32034140, 33479117, 33961781]; RPL21 (IntAct/BioGRID) [PMID 22863883, 25901680, 26344197, 29143818, 33479117]; RPL22 (IntAct/BioGRID) [PMID 25901680, 26344197, 29143818, 33479117]; RPL23 (IntAct/BioGRID) [PMID 25901680, 26344197, 29143818]; RPL23A (IntAct) [PMID 25901680, 29143818, 32034140, 33479117]; RPL24 (IntAct/BioGRID) [PMID 25901680, 26344197, 29143818, 33479117]; RPL26L1 (BioGRID) [PMID 33961781]; RPL27 (IntAct/BioGRID) [PMID 25901680, 26344197, 29143818, 33479117]; RPL27A (IntAct) [PMID 25901680, 29143818, 33479117]; RPL28 (IntAct) [PMID 25901680, 29143818, 33479117]; RPL29 (IntAct) [PMID 25901680, 29143818, 33479117]; RPL3 (IntAct/BioGRID) [PMID 25901680, 26344197, 29143818, 33479117, 33961781]; RPL30 (IntAct/BioGRID) [PMID 25901680, 26344197, 28514442, 29143818, 33479117, 33961781]; RPL31 (IntAct/BioGRID) [PMID 25901680, 29143818, 33961781]; RPL32 (IntAct/BioGRID) [PMID 25901680, 29143818, 33479117, 33961781]; RPL34 (IntAct/BioGRID) [PMID 25901680, 26344197, 29143818, 33479117]; RPL35 (IntAct/BioGRID) [PMID 22863883, 25901680, 26344197, 29143818, 32034140, 33479117 and 1 more]; RPL35A (IntAct) [PMID 25901680, 29143818, 33479117]; RPL36 (IntAct/BioGRID) [PMID 22863883, 25901680, 26344197, 29143818, 33479117]; RPL36A (IntAct) [PMID 25901680, 29143818, 33479117]; RPL36AL (BioGRID) [PMID 33961781]; RPL37 (IntAct) [PMID 25901680, 29143818, 33479117]; RPL37A (IntAct/BioGRID) [PMID 25901680, 26344197, 28514442, 29143818, 33479117]; RPL38 (IntAct/BioGRID) [PMID 25901680, 26344197, 29143818, 32034140, 33479117]; RPL39 (IntAct) [PMID 25901680, 29143818, 33479117].
RPL26 interacts with RPL4 (IntAct/BioGRID) [PMID 25901680, 26344197, 29143818, 33479117]; RPL41 (IntAct) [PMID 25901680, 29143818]; RPL5 (IntAct/BioGRID) [PMID 25901680, 26344197, 29143818, 33479117]; RPL6 (IntAct/BioGRID) [PMID 25901680, 26344197, 29143818, 33479117]; RPL7 (IntAct/BioGRID) [PMID 21376236, 25901680, 28514442, 29143818, 33479117, 33961781]; RPL7A (IntAct/BioGRID) [PMID 22863883, 25901680, 26344197, 29143818, 33479117, 33961781]; RPL8 (IntAct/BioGRID) [PMID 25901680, 26344197, 29143818, 33479117]; RPL9 (IntAct) [PMID 25901680, 29143818, 33479117]; RPL9P7 (IntAct) [PMID 25901680, 29143818, 33479117]; RPL9P8 (IntAct) [PMID 25901680, 29143818, 33479117]; RPLP0 (BioGRID) [PMID 26344197, 33961781]; RPLP2 (BioGRID) [PMID 26344197]; RPS10 (IntAct) [PMID 25901680, 29143818]; RPS11 (IntAct/BioGRID) [PMID 25901680, 26344197, 29143818]; RPS12 (IntAct) [PMID 29143818]; RPS13 (IntAct/BioGRID) [PMID 25901680, 26344197, 29143818, 33961781]; RPS14 (IntAct/BioGRID) [PMID 25901680, 26344197, 29143818]; RPS15 (IntAct/BioGRID) [PMID 25901680, 26344197, 29143818, 33961781]; RPS15A (IntAct) [PMID 25901680, 29143818]; RPS16 (IntAct/BioGRID) [PMID 21376236, 25901680, 26344197, 29143818]; RPS17 (IntAct) [PMID 25901680, 29143818]; RPS18 (IntAct/BioGRID) [PMID 25901680, 26344197, 29143818]; RPS19 (IntAct/BioGRID) [PMID 25901680, 26344197, 29143818, 33961781]; RPS2 (IntAct/BioGRID) [PMID 25901680, 29143818, 30626644, 33961781]; RPS20 (IntAct) [PMID 25901680, 29143818].
RPL26 interacts with RPS21 (IntAct) [PMID 25901680, 29143818]; RPS23 (IntAct) [PMID 25901680, 29143818]; RPS24 (IntAct) [PMID 25901680, 29143818]; RPS25 (IntAct/BioGRID) [PMID 25901680, 26344197, 29143818]; RPS26 (IntAct/BioGRID) [PMID 25901680, 26344197, 29143818]; RPS27 (IntAct) [PMID 25901680, 29143818]; RPS27A (IntAct/BioGRID) [PMID 25901680, 29143818, 33961781]; RPS28 (IntAct) [PMID 25901680, 29143818]; RPS29 (IntAct/BioGRID) [PMID 25901680, 26344197, 29143818]; RPS3 (IntAct/BioGRID) [PMID 22323517, 25901680, 26344197, 29143818, 30626644, 33961781]; RPS3A (IntAct/BioGRID) [PMID 25901680, 26344197, 29143818, 33961781]; RPS4X (IntAct/BioGRID) [PMID 25901680, 26344197, 29143818]; RPS5 (IntAct/BioGRID) [PMID 25901680, 26344197, 29143818, 33961781]; RPS6 (IntAct/BioGRID) [PMID 25901680, 26344197, 29143818, 29568061, 33961781]; RPS6KB2 (BioGRID) [PMID 25324306]; RPS7 (IntAct) [PMID 25901680, 29143818]; RPS8 (IntAct/BioGRID) [PMID 25901680, 26186194, 26344197, 28514442, 29143818, 33961781]; RPS9 (IntAct/BioGRID) [PMID 25901680, 26344197, 29143818, 33961781]; RPSA (IntAct/BioGRID) [PMID 25901680, 29143818, 33961781]; RPSA2 (BioGRID) [PMID 33961781]; RRP1B (IntAct) [PMID 20926688]; RSL1D1 (BioGRID) [PMID 33961781]; RTCA (IntAct) [PMID 17353931]; SAYSD1 (BioGRID) [PMID 36848233]; SDHA (IntAct/BioGRID) [PMID 29128334].
RPL26 interacts with SEC61A1 (BioGRID) [PMID 30626644]; SF3B1 (BioGRID) [PMID 33961781]; SF3B2 (BioGRID) [PMID 33961781]; SFN (BioGRID) [PMID 17361185]; SIRT7 (BioGRID) [PMID 22586326]; SNRNP70 (IntAct/BioGRID) [PMID 28514442, 29802200]; SOX2 (BioGRID) [PMID 21280222]; SRPK3 (BioGRID) [PMID 33961781]; SRSF10 (BioGRID) [PMID 34316707]; SRSF12 (BioGRID) [PMID 33961781]; SRSF5 (BioGRID) [PMID 33961781]; SRSF6 (BioGRID) [PMID 33961781]; STAU1 (BioGRID) [PMID 33961781]; STAU2 (BioGRID) [PMID 33961781]; STUB1 (BioGRID) [PMID 29091030]; TAF9 (IntAct) [PMID 20195357]; TARDBP (BioGRID) [PMID 20020773]; TEX101 (BioGRID) [PMID 30097533]; THAP7 (BioGRID) [PMID 26186194]; TIPARP (BioGRID) [PMID 35439318]; TLE2 (BioGRID) [PMID 37689310]; TNF (BioGRID) [PMID 27545878]; TOE1 (BioGRID) [PMID 33961781]; TP53 (BioGRID) [PMID 20542919, 23443559]; TRIM25 (BioGRID) [PMID 29117863].
RPL26 interacts with TRIM26 (BioGRID) [PMID 33961781]; TRIM29 (BioGRID) [PMID 26381412]; TRIM31 (BioGRID) [PMID 34650049]; TRIM37 (BioGRID) [PMID 33194618]; TRIM67 (BioGRID) [PMID 36215168]; TRIM71 (BioGRID) [PMID 33961781]; TUBG1 (BioGRID) [PMID 23443559]; TUBGCP3 (BioGRID) [PMID 23443559]; UBA52 (IntAct) [PMID 25901680, 29143818, 33479117]; UBE2M (BioGRID) [PMID 28581483]; UBL4A (BioGRID) [PMID 23246001]; UBQLN1 (BioGRID) [PMID 33277362]; UFL1 (BioGRID) [PMID 32807901]; UPF1 (BioGRID) [PMID 33961781]; USP15 (BioGRID) [PMID 33378683]; USP53 (IntAct/BioGRID) [PMID 19615732]; USP7 (BioGRID) [PMID 34619150]; VCAM1 (IntAct/BioGRID) [PMID 19738201, 22623428]; VRK1 (BioGRID) [PMID 28927264]; WDR77 (BioGRID) [PMID 28977470]; WWP2 (BioGRID) [PMID 31048545]; XPC (IntAct) [PMID 34591642]; YBX1 (BioGRID) [PMID 33961781]; YBX3 (BioGRID) [PMID 33961781]; YWHAG (IntAct/BioGRID) [PMID 36931259].
RPL26 interacts with YWHAZ (BioGRID) [PMID 29530978]; ZBTB11 (BioGRID) [PMID 33961781]; ZBTB2 (BioGRID) [PMID 33301849]; ZC3H18 (IntAct/BioGRID) [PMID 29298432]; ZC3H3 (BioGRID) [PMID 33961781]; ZC3H8 (BioGRID) [PMID 33961781]; ZC3HAV1 (IntAct/BioGRID) [PMID 28514442, 33961781]; ZCCHC3 (BioGRID) [PMID 33961781]; ZCCHC9 (BioGRID) [PMID 33961781]; ZCRB1 (BioGRID) [PMID 33961781]; ZDHHC5 (IntAct) [PMID 31402609]; ZNF184 (BioGRID) [PMID 33961781]; ZNF189 (BioGRID) [PMID 33961781]; ZNF22 (BioGRID) [PMID 33961781]; ZNF275 (BioGRID) [PMID 33961781]; ZNF317 (BioGRID) [PMID 26186194, 33961781]; ZNF346 (BioGRID) [PMID 33961781]; ZNF354A (BioGRID) [PMID 33961781]; ZNF512 (BioGRID) [PMID 33961781]; ZNF574 (BioGRID) [PMID 33961781]; ZNF777 (BioGRID) [PMID 33961781]; ZRANB1 (BioGRID) [PMID 35944360].
RPL26 is in a complex with ACTA2 (CORUM) [PMID 12777385]; ACTG2 (CORUM) [PMID 12777385]; BRIX1 (CORUM) [PMID 12777385]; DDX21 (CORUM) [PMID 12777385]; DHX9 (CORUM) [PMID 12777385, 19029303]; EBNA1BP2 (CORUM) [PMID 12777385]; EEF1A1 (CORUM) [PMID 12777385]; EEF2 (CORUM) [PMID 12777385]; ELAVL1 (CORUM) [PMID 19029303]; FAU (CORUM) [PMID 14681386]; FBL (CORUM) [PMID 12777385]; GNL3 (CORUM) [PMID 12777385]; H1-10 (CORUM) [PMID 12777385]; H1-3 (CORUM) [PMID 12777385]; H2BC14 (CORUM) [PMID 12777385]; HNRNPA1 (CORUM) [PMID 12777385]; HNRNPM (CORUM) [PMID 12777385]; HNRNPU (CORUM) [PMID 12777385, 19029303]; IGF2BP1 (CORUM) [PMID 12777385, 19029303]; ILF2 (CORUM) [PMID 12777385]; ILF3 (CORUM) [PMID 12777385]; LUC7L2 (CORUM) [PMID 12777385]; LYAR (CORUM) [PMID 12777385]; MYBBP1A (CORUM) [PMID 12777385]; NAP1L1 (CORUM) [PMID 12777385].
RPL26 is in a complex with NCL (CORUM) [PMID 12777385]; NOLC1 (CORUM) [PMID 12777385]; NOP56 (CORUM) [PMID 12777385]; NOP58 (CORUM) [PMID 12777385]; NPM1 (CORUM) [PMID 12777385]; PWP1 (CORUM) [PMID 12777385]; RBM28 (CORUM) [PMID 12777385]; RPL10 (CORUM) [PMID 12777385, 14681386]; RPL10A (CORUM) [PMID 12777385, 14681386]; RPL11 (CORUM) [PMID 12777385, 14681386]; RPL12 (CORUM) [PMID 12777385, 14681386]; RPL13 (CORUM) [PMID 12777385, 14681386]; RPL13A (CORUM) [PMID 12777385, 14681386]; RPL14 (CORUM) [PMID 12777385, 14681386]; RPL15 (CORUM) [PMID 12777385, 14681386]; RPL17 (CORUM) [PMID 12777385, 14681386]; RPL18 (CORUM) [PMID 12777385, 14681386]; RPL18A (CORUM) [PMID 12777385, 14681386]; RPL19 (CORUM) [PMID 12777385, 14681386]; RPL21 (CORUM) [PMID 12777385, 14681386]; RPL22 (CORUM) [PMID 12777385, 14681386]; RPL23 (CORUM) [PMID 12777385, 14681386]; RPL23A (CORUM) [PMID 12777385, 14681386]; RPL24 (CORUM) [PMID 12777385, 14681386]; RPL27 (CORUM) [PMID 12777385, 14681386].
RPL26 is in a complex with RPL27A (CORUM) [PMID 12777385, 14681386]; RPL28 (CORUM) [PMID 12777385, 14681386]; RPL29 (CORUM) [PMID 12777385, 14681386]; RPL3 (CORUM) [PMID 12777385, 14681386]; RPL30 (CORUM) [PMID 12777385, 14681386]; RPL31 (CORUM) [PMID 12777385, 14681386]; RPL32 (CORUM) [PMID 12777385, 14681386]; RPL34 (CORUM) [PMID 14681386]; RPL35 (CORUM) [PMID 12777385, 14681386]; RPL35A (CORUM) [PMID 12777385, 14681386]; RPL36 (CORUM) [PMID 12777385, 14681386]; RPL36A (CORUM) [PMID 12777385, 14681386]; RPL37 (CORUM) [PMID 14681386]; RPL37A (CORUM) [PMID 12777385, 14681386]; RPL38 (CORUM) [PMID 14681386]; RPL39 (CORUM) [PMID 12777385, 14681386]; RPL4 (CORUM) [PMID 12777385, 14681386]; RPL41 (CORUM) [PMID 14681386]; RPL5 (CORUM) [PMID 12777385, 14681386]; RPL6 (CORUM) [PMID 12777385, 14681386]; RPL7 (CORUM) [PMID 12777385, 14681386]; RPL7A (CORUM) [PMID 12777385, 14681386]; RPL8 (CORUM) [PMID 12777385, 14681386]; RPL9 (CORUM) [PMID 12777385, 14681386]; RPL9P7 (CORUM) [PMID 12777385, 14681386].
RPL26 is in a complex with RPL9P8 (CORUM) [PMID 12777385, 14681386]; RPLP0 (CORUM) [PMID 12777385, 14681386]; RPLP1 (CORUM) [PMID 12777385, 14681386]; RPLP2 (CORUM) [PMID 12777385, 14681386]; RPS10 (CORUM) [PMID 14681386]; RPS11 (CORUM) [PMID 12777385, 14681386]; RPS12 (CORUM) [PMID 12777385, 14681386]; RPS13 (CORUM) [PMID 12777385, 14681386]; RPS14 (CORUM) [PMID 12777385, 14681386]; RPS15 (CORUM) [PMID 12777385, 14681386]; RPS15A (CORUM) [PMID 12777385, 14681386]; RPS16 (CORUM) [PMID 12777385, 14681386]; RPS17 (CORUM) [PMID 12777385, 14681386]; RPS18 (CORUM) [PMID 12777385, 14681386]; RPS19 (CORUM) [PMID 14681386]; RPS2 (CORUM) [PMID 12777385, 14681386]; RPS20 (CORUM) [PMID 14681386]; RPS21 (CORUM) [PMID 14681386]; RPS23 (CORUM) [PMID 12777385, 14681386]; RPS24 (CORUM) [PMID 12777385, 14681386]; RPS25 (CORUM) [PMID 14681386]; RPS26 (CORUM) [PMID 14681386]; RPS27 (CORUM) [PMID 14681386]; RPS27A (CORUM) [PMID 14681386]; RPS28 (CORUM) [PMID 14681386].
RPL26 is in a complex with RPS29 (CORUM) [PMID 12777385, 14681386]; RPS3 (CORUM) [PMID 14681386]; RPS3A (CORUM) [PMID 12777385, 14681386]; RPS4X (CORUM) [PMID 14681386]; RPS4Y1 (CORUM) [PMID 14681386]; RPS5 (CORUM) [PMID 14681386]; RPS6 (CORUM) [PMID 12777385, 14681386, 19029303]; RPS7 (CORUM) [PMID 12777385, 14681386]; RPS8 (CORUM) [PMID 12777385, 14681386]; RPS9 (CORUM) [PMID 12777385, 14681386]; RPSA (CORUM) [PMID 14681386]; RSL1D1 (CORUM) [PMID 12777385]; SCYL2 (CORUM) [PMID 12777385]; SLC25A5 (CORUM) [PMID 12777385]; SNU13 (CORUM) [PMID 12777385]; SRP14 (CORUM) [PMID 12777385]; SRPK1 (CORUM) [PMID 12777385]; STAU1 (CORUM) [PMID 19029303]; SYNCRIP (CORUM) [PMID 19029303]; TCOF1 (CORUM) [PMID 12777385]; TOP1 (CORUM) [PMID 12777385]; TUBA1A (CORUM) [PMID 12777385]; TUBB1 (CORUM) [PMID 12777385]; TUFM (CORUM) [PMID 12777385]; U2AF1 (CORUM) [PMID 12777385].
RPL26 is in a complex with U2AF2 (CORUM) [PMID 12777385]; UBA52 (CORUM) [PMID 14681386]; YBX1 (CORUM) [PMID 12777385, 19029303].